uterine smooth muscle contraction
Rattus norvegicus, Gene Ontology annotations

A process in which force is generated within smooth muscle tissue, resulting in a change in muscle geometry. This process occurs in the uterus. Force generation involves a chemo-mechanical energy conversion step that is carried out by the actin/myosin complex activity, which generates force through ATP hydrolysis. The uterus is a muscular organ of the female mammal for containing and usually for nourishing the young during development prior to birth.

Identifier: GO:0070471
Synonyms: myometrial contraction; myometrial smooth muscle contraction; myometrium contraction
Parent terms: is a smooth muscle contraction
Aspect: biological process
Evidence codes: IDA direct assay

Genes annotated directly (1):
- Agt (angiotensinogen): involved in, IDA PMID:21401609
